# RFX6 (regulatory factor X6)

Organism: Homo sapiens
Source: ChEA3 tissue library, muscle
Content: genes co-expressed with the factor in samples of this tissue

Co-expressed genes (300):
SPTSSB, ONECUT1, NR6A1, RP11-753E22.3, PLPPR1, SGPP2, WNT8A, WNK3, LHX8, GLYATL1P1, GRIN2A, ST8SIA3, HSD3B2, CPN1, CHST9, SALL1, WDR72, TRIM71, TESMIN, ZNF124, FAM184A, AC073091.2, KCNH8, TPM3P9, AC000374.1,
TOX3, ANKEF1, GRIN2B, IGLCOR22-1, PLCH1, FOXA2, GLYATL1, KIAA1958, PGA3, PRSS16, NOL4, KCNJ16, OR5BH1P, PAPOLB, RAD51AP2, ADAM18, RP11-603J24.9, ADAM2, OR10D5P, RAB6C-AS1, ADGRV1, KSR2, GOLGA6L10, FAM181B, CDKL5,
HTR2C, LCLAT1, POU6F2, GABRG1, MGAT4D, ZKSCAN3, AC105342.1, ANKRD31, RAB25, UTS2B, DCC, CRYBB2P1, TDRD15, MORC1, GLT6D1, COL6A5, KCNH5, CHRNA7, AC008565.1, GOLGA8CP, FOXD4L5, DDX18, DNAH6, CFHR5, TMCO5A,
ZNF280C, ABCC13, HAUS6P2, PCLO, RP1-274L7.4, GNGT1, FAM117B, CFAP65, CCDC73, VN1R7P, NRG3, OPRM1, GS1-54N10.1, GRM5, PCSK5, OR11A1, SLCO1A2, DSG4, GABRR3, GRID2, USP17L11, UGT8, ALDH7A1, XKR7, CNGB3,
TCP10L3, LRTM3, RP11-341D18.2, KMO, ROCK1P1, AKR1B10P2, INTS4P1, ADAM7, RP1-81D8.5, XRCC2, AMER2, CDH7, ANKRD20A8P, PPIAL4G, STPG2, HHLA1, C1orf141, SLC15A5, SAGE4P, C18orf63, ANKRD20A3P, GRAMD4P3, DLGAP2, RP11-574M7.1, RP11-407P18.1,
MMS22L, TCP11X2, GABRG3, CDC27P1, SVOPL, BNIP3P41, ZNF72BP, XKR4, DCDC1, OR4A14P, BAGE2, ANKRD30BP2, REXO1L1P, SPC25, ZNF355P, OFCC1, RP4-791C19.1, AP000705.8, MYO3A, CDC27P3, TOPAZ1, ORC6, ZSWIM5, CYSLTR1, PHKBP1,
EPB41L4A, TEX15, ARMC3, SUCLG2P4, PIK3C2G, ELAVL4, CHMP1B2P, TMEM45A, TBC1D8B, SCGB3A2, CTD-2311M21.2, LDHAL6CP, TRPC5, MAB21L3, DPY19L2P2, FAM9B, SEPTIN3, RFX4, ZNF571, PIWIL1, HTN1, RP11-166J5.1, DACH2, PCYT1B, CIBAR2,
GXYLT1P4, EFCAB6, CSMD3, PCDHA4, ASB3, ATP5MGL, USH2A, MC2R, RP11-241F15.3, SCML4, TBC1D32, EYA3, ABCA13, NPB, SKINT1L, LRRIQ1, SPTLC3, MORC4, BLOC1S6, CCKBR, MRE11P1, FTO, OR2H1, ANKRD36BP2, SLC24A5,
ARHGAP42P5, CHIAP2, SLC18A1, CFAP54, CHIA, ABHD12B, AC009541.1, VN2R3P, ATP5MFP6, LRRK1, CYP46A1, BOD1L2, MIPOL1, MUC7, ZSCAN30, RP3-428A13.1, PHACTR3, XKR9, INTU, ZNF519P1, ODF2L, DZANK1, KCNV1, PACRGL, GRM4,
CNNM1, OR4F17, POTEI, RP11-189G24.2, ADGRG4, SLC31A1, CCDC122, GCM2, GPRC6A, RP11-342F21.1, MROH2B, PAK5, SRD5A1, ASTN2, CCDC169, DEUP1, SSX6P, KCNK10, CFHR4, ZDHHC15, NME7, ACSM2A, HYDIN, RGSL1, IGFL4,
DNAH7, RP11-153M7.3, OTP, AC008132.13, RP11-629F19.1, GALR1, ORC4, RP11-526D8.7, FAM135B, ACSM2B, CFAP69, STK33, SLC9A4, SPATA31D5P, SLC6A14, TENT5D, RP11-308D16.2, DYNAP, ZNF804B, SLC17A6, EXD1, FAM3B, KPNA5, ATP5F1AP10, DENND1C,
ZNF519, PHACTR4, RP11-64D22.1, BRS3, GXYLT1P3, SLC6A20, KLRD1, DDHD1, SCD5, RP11-448K10.1, RP11-698E18.1, RNF17, REDIC1, ST18, DNAH8, CH17-125A10.1, HACD3, KIAA1328, UGT2A1, CALB1, CPXCR1, GABRA1, RP11-626K17.5, C8orf34, FBXO24
